Organism: Caenorhabditis elegans
Source: Alliance of Genome Resources disease annotations
Evidence codes: IEA electronic annotation; IMP mutant phenotype

Associated genes (73):
- abt-2 (ABC transporter domain-containing protein): implicated via orthology, IEA based on ABCA4 (Hsa)
- aipr-1 (AIP/AIPL N-terminal FKBP-type PPIase domain-containing protein): implicated via orthology, IEA based on AIPL1 (Hsa)
- bcmo-1 (Beta,beta-carotene 9',10'-oxygenase): implicated via orthology, IEA based on RPE65 (Hsa)
- bcmo-2 (Beta,beta-carotene 9',10'-oxygenase): implicated via orthology, IEA based on RPE65 (Hsa)
- C25E10.4 (MFS domain-containing protein): implicated via orthology, IEA based on MFSD8 (Hsa)
- C25E10.5 (MFS domain-containing protein): implicated via orthology, IEA based on MFSD8 (Hsa)
- cah-5 (Putative carbonic anhydrase 5): implicated via orthology, IEA based on CA4 (Hsa)
- ccpp-1 (Cytosolic carboxypeptidase 1): implicated via orthology, IEA based on Agtpbp1 (Mmu)
- cerk-1 (Ceramide kinase 1): implicated via orthology, IEA based on CERKL (Hsa); IEA based on cerkl (Dre)
- che-10 (Rootletin): implicated via orthology, IEA based on Cep250 (Mmu)
- che-6 (Cyclic nucleotide-binding domain-containing protein): implicated via orthology, IEA based on CNGA1 (Hsa)
- cng-1 (Cyclic nucleotide-binding domain-containing protein): implicated via orthology, IEA based on CNGA1 (Hsa)
- cng-2 (Cyclic nucleotide-binding domain-containing protein): implicated via orthology, IEA based on CNGA1 (Hsa)
- cng-3 (Cyclic nucleotide-binding domain-containing protein): implicated via orthology, IEA based on CNGA1 (Hsa)
- crb-1 (uncharacterized protein): implicated via orthology, IEA based on CRB1 (Hsa); IEA based on CRB1 (Hsa), Crb2 (Mmu), crb (Dme)
- ctl-1 (Catalase-2): implicated via orthology, IEA based on CAT (Hsa)
- ctl-2 (Peroxisomal catalase 1): implicated via orthology, IEA based on CAT (Hsa)
- ctl-3 (Catalase): implicated via orthology, IEA based on CAT (Hsa)
- cyn-16 (Spliceosome-associated protein CWC27 homolog): implicated via orthology, IEA based on CWC27 (Hsa), Cwc27 (Mmu)
- daf-18 (Phosphatidylinositol 3,4,5-trisphosphate 3-phosphatase and dual-specificity protein phosphatase daf-18): marker via orthology, IEA based on Pten (Rno)
- dpy-22 (Mediator of RNA polymerase II transcription subunit 12): implicated via orthology, IEA based on MED12 (Hsa)
- dyf-2 (WD repeat-containing protein dyf-2): implicated via orthology, IEA based on WDR19 (Hsa)
- egl-15 (Myoblast growth factor receptor egl-15;receptor protein-tyrosine kinase): implicated via orthology, IEA based on Fgfr2 (Rno)
- epg-5 (Ectopic P granules protein 5): implicated via orthology, IEA based on Epg5 (Mmu)
- F14D7.6 (MFS domain-containing protein;Major facilitator superfamily (MFS) profile domain-containing protein): implicated via orthology, IEA based on MFSD8 (Hsa)
- F52F10.2 (MFS domain-containing protein): implicated via orthology, IEA based on MFSD8 (Hsa)
- F58G11.4 (MFS domain-containing protein): implicated via orthology, IEA based on MFSD8 (Hsa)
- gcy-1 (Receptor-type guanylate cyclase gcy-1): implicated via orthology, IEA based on GUCY2D (Hsa)
- gcy-14 (Receptor-type guanylate cyclase gcy-14): implicated via orthology, IEA based on GUCY2D (Hsa)
- gcy-2 (pseudo): implicated via orthology, IEA based on GUCY2D (Hsa)
- gcy-20 (Receptor-type guanylate cyclase gcy-20): implicated via orthology, IEA based on GUCY2D (Hsa)
- gcy-22 (Receptor-type guanylate cyclase gcy-22): implicated via orthology, IEA based on GUCY2D (Hsa)
- gcy-27 (Receptor-type guanylate cyclase gcy-27): implicated via orthology, IEA based on GUCY2D (Hsa)
- gcy-3 (Guanylate cyclase;Receptor-type guanylate cyclase gcy-3): implicated via orthology, IEA based on GUCY2D (Hsa)
- glo-4: implicated via orthology, IEA based on RPGR (Hsa)
- hpo-31 (CCA tRNA nucleotidyltransferase 1, mitochondrial): implicated via orthology, IEA based on TRNT1 (Hsa)
- hxk-2 (Phosphotransferase): implicated via orthology, IEA based on HK1 (Hsa)
- hxk-3 (Phosphotransferase): implicated via orthology, IEA based on HK1 (Hsa)
- klo-1 (Glycoside hydrolase family 1 protein): marker via orthology, IEA based on Kl (Rno)
- klo-2 (Glycoside hydrolase family 1 protein): marker via orthology, IEA based on Kl (Rno)
- maf-1 (Neural retina-specific leucine zipper protein): implicated via orthology, IEA based on NRL (Hsa)
- mfsd-8.1 (Major facilitator superfamily (MFS) profile domain-containing protein): implicated via orthology, IEA based on MFSD8 (Hsa)
- mfsd-8.2 (Major facilitator superfamily (MFS) profile domain-containing protein): implicated via orthology, IEA based on MFSD8 (Hsa)
- mfsd-8.3 (MFS domain-containing protein;Major facilitator superfamily (MFS) profile domain-containing protein): implicated via orthology, IEA based on MFSD8 (Hsa)
- mfsd-8.4 (MFS domain-containing protein): implicated via orthology, IEA based on MFSD8 (Hsa)
- mfsd-8.5 (Major facilitator superfamily (MFS) profile domain-containing protein): implicated via orthology, IEA based on MFSD8 (Hsa)
- mks-3 (Meckelin): implicated via orthology, IEA based on TMEM67 (Hsa)
- mks-5 (Protein fantom): implicated via orthology, IEA based on RPGRIP1 (Hsa), rpgrip1 (Dre)
- mog-1 (putative pre-mRNA-splicing factor ATP-dependent RNA helicase mog-1): implicated via orthology, IEA based on PRP16 (Sce)
- nmr-2 (Ionotropic glutamate receptor C-terminal domain-containing protein;PBPe domain-containing protein): marker via orthology, IEA based on Grin2b (Rno)
- odr-1 (guanylate cyclase): implicated via orthology, IEA based on GUCY2D (Hsa)
- prp-3 (U4/U6 small nuclear ribonucleoprotein Prp3): implicated via orthology, IEA based on PRPF3 (Hsa)
- prp-31 (U4/U6 small nuclear ribonucleoprotein Prp31): implicated via orthology, IEA based on PRP31 (Sce), Prp31 (Dme), prpf31 (Dre)
- prp-4 (Pre-mRNA processing factor 4 (PRP4)-like domain-containing protein): implicated via orthology, IEA based on prpf4 (Dre)
- prp-8 (Pre-mRNA-splicing factor 8 homolog): implicated via orthology, IEA based on PRPF8 (Hsa) | implicated, IMP (rr40) PMID:18945809
- prps-1 (ribose-phosphate diphosphokinase): implicated via orthology, IEA based on PRPS1 (Hsa)
- rpi-2 (Protein XRP2): implicated via orthology, IEA based on RP2 (Hsa)
- snrp-200 (U5 small nuclear ribonucleoprotein 200 kDa helicase): implicated via orthology, IEA based on BRR2 (Sce), SNRNP200 (Hsa)
- sod-1 (Superoxide dismutase): implicated via orthology, IEA based on SOD1 (Hsa)
- sod-5 (Superoxide dismutase): implicated via orthology, IEA based on SOD1 (Hsa)
- sro-1 (G-protein coupled receptors family 1 profile domain-containing protein): implicated via orthology, IEA based on ninaE (Dme), rho (Dre)
- srsx-34 (G-protein coupled receptors family 1 profile domain-containing protein;MFS domain-containing protein): implicated via orthology, IEA based on MFSD8 (Hsa)
- T22D1.3 (CBS domain-containing protein;Inosine-5'-monophosphate dehydrogenase): implicated via orthology, IEA based on IMPDH1 (Hsa)
- T28C12.1 (Major facilitator superfamily (MFS) profile domain-containing protein): implicated via orthology, IEA based on MFSD8 (Hsa)
- T28C12.2 (Major facilitator superfamily (MFS) profile domain-containing protein): implicated via orthology, IEA based on MFSD8 (Hsa)
- tax-2 (Cyclic nucleotide-binding domain-containing protein): implicated via orthology, IEA based on CNGB1 (Hsa), Cngb1 (Mmu)
- tax-4 (Cyclic nucleotide-gated channel): implicated via orthology, IEA based on CNGA1 (Hsa)
- tub-1 (Tubby protein homolog 1): implicated via orthology, IEA based on TULP1 (Hsa)
- W01B6.3 (MFS domain-containing protein): implicated via orthology, IEA based on MFSD8 (Hsa)
- W03C9.6 (MFS domain-containing protein): implicated via orthology, IEA based on MFSD8 (Hsa)
- wah-1 (Pyr_redox_2 domain-containing protein): marker via orthology, IEA based on Aifm1 (Rno)
- Y62E10A.6 (NADPH:adrenodoxin oxidoreductase, mitochondrial): implicated via orthology, IEA based on ARH1 (Sce)
- Y67D8C.22 (G_PROTEIN_RECEP_F1_2 domain-containing protein;LMBR1-like membrane protein): implicated via orthology, IEA based on Clrn1 (Rno)

Further genes annotated to more specific terms (58):
abhd-12, abts-1, ahr-1, arl-3, arl-6, arr-1, bbs-2, bbs-8, best-24, C09D4.1, calm-1, cdh-5, ceh-37, ceh-8, cfap-20, che-11, cln-3.1, cln-3.2, cln-3.3, cnnm-1, cnnm-2, cnnm-3, dyf-5, exos-2, F56B3.6,
famh-161, fax-1, hars-1, hmg-5, hum-6, hxk-1, idha-1, idhb-1, idhg-1, idhg-2, klc-2, klp-11, mks-2, mks-6, nhr-111, nphp-4, nte-1, nte-2, osm-1, pcyt-1, pigt-1, prmn-1, prp-6, T01G1.4, T03F6.6,
ttll-5, ttx-1, unc-36, vwa-8, Y18H1A.11, Y53F4B.12, yop-1, ZK792.4

Disease: retinitis pigmentosa
A retinal degeneration characterized by the gradual deterioration of the photoreceptors or the retinal pigment epithelium of the retina leading to progressive sight loss.
Identifier: DOID:10584
Synonyms: pericentral pigmentary retinopathy; pigmentary retinopathies; pigmentary retinopathy; RP; tapetoretinal degeneration; tapetoretinal degenerations
Parent terms: is a retinal degeneration; is a fundus dystrophy; is a Hereditary Eye Diseases
Child terms with annotated genes: Usher syndrome (7); retinitis pigmentosa 107 (1); retinitis pigmentosa 96 (1); retinitis pigmentosa 93 (1); retinitis pigmentosa 91 (1); retinitis pigmentosa 92 (3); retinitis pigmentosa 79 (2); retinitis pigmentosa 98 (1); retinitis pigmentosa 97 (1); retinitis pigmentosa 80 (1); retinitis pigmentosa 95 (1); retinitis pigmentosa 99 (2); retinopathy-sensory neuropathy syndrome (1); Senior-Loken syndrome 4 (1); retinitis pigmentosa 101 (3); early-childhood-onset neurodegeneration with retinitis pigmentosa, sensorineural hearing loss, and demyelinating peripheral neuropathy (1); multiple congenital anomalies-hypotonia-seizures syndrome 3 (1); PHARC syndrome (1); retinitis pigmentosa 77 (3); retinal cone dystrophy 4 (1); short stature, hearing loss, retinitis pigmentosa, and distinctive facies (1); short-rib thoracic dysplasia 9 with or without polydactyly (1); retinitis pigmentosa 59 (1); retinitis pigmentosa 20 (2); retinitis pigmentosa 19 (1); retinitis pigmentosa 18 (1); retinitis pigmentosa 12 (1); retinitis pigmentosa 71 (1); retinitis pigmentosa 28 (1); retinitis pigmentosa 33 (1); retinitis pigmentosa 26 (1); retinitis pigmentosa 47 (1); retinitis pigmentosa 55 (1); retinitis pigmentosa 4 (1); retinitis pigmentosa 61 (1); retinitis pigmentosa 68 (1); retinitis pigmentosa 41 (1); retinitis pigmentosa 49 (5); retinitis pigmentosa 62 (1); retinitis pigmentosa 14 (1); retinitis pigmentosa 10 (1); retinitis pigmentosa 70 (1); retinitis pigmentosa 50 (1); retinitis pigmentosa 27 (1); retinitis pigmentosa 51 (1); retinitis pigmentosa 37 (2); retinitis pigmentosa 74 (1); retinitis pigmentosa 45 (1); retinitis pigmentosa 13 (1); retinitis pigmentosa 11 (1); retinitis pigmentosa 46 (1); retinitis pigmentosa 60 (1); retinitis pigmentosa 3 (2); retinitis pigmentosa 2 (2); cone-rod dystrophy 2 (2); X-linked cone-rod dystrophy 1 (1); cone-rod dystrophy 6 (8); cone-rod dystrophy 13 (1); cone-rod dystrophy 11 (1); cone-rod dystrophy 19 (1)
